Gene list: protein tyrosine kinase activity (GO:0004713)
Species: Drosophila melanogaster
Database: FlyEnrichr library GO Molecular Function 2018
Set type: genes annotated to a Gene Ontology molecular function

Genes (34):
drl, CG3277, Wsck, Wee1, htl, Abl, Shark, Ack, Eph, Ack-like, sev, Btk, Ror, Fak, Ddr, Ret, CG10702, otk, Nrk, Pvr, hop, Src42A, Tie, Egfr, Drl-2,
Alk, tor, Cad96Ca, FER, btl, dnt, Csk, Src64B, InR
